# bronchus

Organism: Homo sapiens
Source: Harmonizome dataset TISSUES Text-mining Tissue Protein Expression Evidence Scores
Set type: tissue
Association: protein-tissue associations from automated text-mining of biomedical literature
Measurement: association by text-mining

Either of the two primary divisions of the trachea that lead respectively into the right and the left lung. (BRENDA Tissue and Enzyme Source Ontology, BTO_0001340)

Genes (1312):
SCGB1A1, CFTR, MUC5B, SFTPC, HBE1, CXCL8, TAC1, SFTPD, NKX2-1, SFTPB, ICAM1, ELANE, CSF2, IL1B, TSLP, TGFB1, TNF, EGFR, FOXJ1, TP53, SCGB3A2, RNASE3, IL13, GRP, MME,
CALCA, NPS, KNG1, SCGB3A1, CYP1A1, JUN, CXCL10, MMP9, FN1, TACR2, ALB, CD4, STAT6, CLCA1, EDN1, TLR3, IL5, FLNC, VIP, CYP20A1, PCNA, FHIT, CD79A, HRAS, CDH1,
IL4, IL6, CCL11, SOD2, MUC1, CYP2F1, AQP5, PROS2P, TACR1, ADAM33, NRAS, PTGS2, TNC, KRAS, PPP1R14A, CCND1, CD68, EDNRA, CYP2B6, AKT1, CYP1B1, CYP2E1, NFKBIA, HMOX1, CAT,
PTGDS, VCAM1, FOXA2, CCL5, CXCL1, DNAI2, FGF7, TLR4, F2RL1, RARB, CCL17, GSTA1, TLR2, GSTA2, CCL2, CASP3, SLPI, GSTA3, TMPRSS11D, FOXM1, GSTA4, PDE4A, SFTPA2, CCL20, ADRB2,
BRS3, PCLAF, FGF10, HRH1, MUC4, CRLF2, TGFB2, PPIG, DECR1, SFTPA1, MMP2, RIGI, MPO, GCLM, CCL13, AREG, HNRNPA2B1, GCLC, CCR3, TRPV1, AHR, ENO2, SPMIP6, EPX, TXN,
CHRNA4, MYLK, PLA2G1B, MAPK8, MUCL3, IL1A, MED28, TBXA2R, GSTP1, CEBPG, CMA1, IL17F, LYZ, NOS1, NR3C1, C5AR1, TJP1, RARS1, TIMP1, KLK11, CCDC38, SPRR1B, ACTG1, DUOX1, DNAH11,
NOS3, KRT14, S100A8, CCL7, ACTB, S100A9, DNAH7, CXCL5, VPS25, PGRMC1, PI3, CDKN2A, LTC4S, ACE, CYP2A13, SELE, GAPDH, FOXA1, OCLN, MUC2, CCL3, BAX, ALPG, MMP7, STAT3,
ALPL, GPX1, HBEGF, ALPP, MAPK14, NME8, CCN2, CTNND1, ASCL1, PI15, KRT7, POR, DNMT3B, CDKN1A, MARCKS, CAV1, MMP1, PMPCA, CLCA4, CTNNAL1, CD44, CCL26, CHEK1, GLB1, GSTM1,
STAT1, MUC7, PPP2R5B, IL16, PARP1, HSPA4, CREB1, CXCL2, SOD3, CYP1A2, SCGB1D4, SPACA9, TLR5, CXCR3, VEGFA, TSPO, KHDC4, TGFB3, IRF3, SMAD2, NFE2L2, MYLKP1, FOSL1, GPX5, PRDX5,
GPX4, NR1I2, TACR3, DUS2, CLDN7, LTF, PRSS8, SMAD7, DNTT, TMPRSS11A, CYSLTR2, NGF, KRT18, CRYZ, ADAM17, MMP12, CYP2A6, MS4A8, BMP4, ERBB2, MYD88, CD34, TRPV4, C6orf89, DEFB4A,
H2AX, CALM3, CLCA2, CALM2, SLC22A15, AASDHPPT, CALM1, MUC6, ANO1, DDIT3, CXCR2, TERT, CLDN1, ABCC1, SLC26A9, TUBA1B, ERCC5, FASLG, PTAFR, TIMP2, FOS, CCL22, SLF2, IL31, ORMDL2,
SFTA2, HDAC2, CAMP, PHF13, B2M, RPS6KA5, KCNRG, CXCR1, CXCL9, CDC20B, KRT5, CD86, ACE2, FOXF1, KRT13, PELI1, CHGA, GATA5, CYP2S1, POFUT4, TEF, POFUT1, RNASEH2A, HYAL2, SCGB2A1,
SLC26A4, HIKESHI, LAP3, ATM, SPDEF, ACHE, PLCB2, DHRS2, PCBP4, AGR2, GSTM3, ITGA4, PLG, TF, TGFBR1, LGALS7, HOXB3, MET, PIGR, SARS1, GADD45A, CTSS, TPX2, DNAH8, SRC,
CCL24, RASSF1, ALOX5, TRPC7, FBXO17, GCSH, SELP, CASP9, HMGB1, CDK4, WASHC2C, TMEM190, BMI1, BCHE, IKBKB, HBA2, ADCY2, PRKDC, ANXA5, SHH, GPX3, HNMT, IL17RE, MAPK3, CYSLTR1,
FGF2, PTPRN2, PPARG, IL9, ORMDL1, MTOR, LOX, PTEN, SEZ6L, ISG15, NRF1, LPAR2, TBXAS1, NOTCH1, NPR1, EPB41L4B, EDNRB, ACP7, NOS2, SULT1A4, ZHX2, AQP3, TNFSF10, ABLIM3, BCL2L1,
ASPH, GSR, FUT4, SP1, PLAU, GRPR, LRRN4, TGFBR2, SEMA4A, HGF, PSORS1C2, ATF7IP2, CST4, EDN3, PPP1R12A, HPD, CYP2J2, DYNLRB1, MAP2K4, IVL, ITPR1, IQGAP1, ANXA1, EZH2, IL9R,
SERPINI2, GAREM1, GSTM2, STK16, MGST1, LEFTY1, GUCY2C, IL17C, PRKD1, GNAT3, IFNB1, EGR1, ERCC4, HIF1A, EEF1D, ODAD2, KRT19, PGF, SULF2, IVNS1ABP, SEBOX, ZBTB1, CD1C, SPRR2B, MVP,
EIF2AK3, SCGB1C1, SPRY2, IL17A, SERPINE1, KLF5, GGT1, NPY, PTGS1, NQO1, MYH11, TFF2, PLA2G10, MYC, CASP8, KAT5, HBA1, ITPR3, DENND2D, SEC14L3, PNOC, MDM2, IRF1, IGF1, DNMT1,
INS, SCNN1G, ATP6V1C2, DNAJC5, HYKK, EPCAM, CARD17P, FGF1, BCL2, SYP, KRTAP1-3, CCDC59, CHRM3, IFNL1, ITGB4, LYNX1, DDR1, UNC13B, CST3, CLDN3, LAMB2, FLT1, AGER, MMP14, NMB,
KRTAP1-1, ELP5, SOX2, IL10, U2SURP, H3-7, ELN, USP10, CTSK, ROBO1, GATA3, DUOX2, H3-3B, H3-3A, CRP, UBA7, MUC21, NFKBIB, ERCC1, IRF7, ADGRL4, DNAH5, PLA2G2A, IL17RC, MYO9A,
EPS8L2, GRHL2, TICAM2, PLD2, LCN1, MAP1LC3B, RIOX2, CXCL11, HLA-C, CLDN4, PRTN3, ARL6IP5, NMBR, SCNN1A, B3GAT1, EPHX1, CXCL3, SST, IL32, ITGB2, TRAF6, TSPYL2, DEFB103B, FTH1, NEUROD1,
BIRC5, ITGAM, KRT17, ADAMTS19, STATH, ARPC5L, FPR2, NLRP3, LCA5, SLC11A2, CCL1, PTGER4, TRPM8, SMPD1, ERBB3, ITGAE, IL20RB, DCN, CAV2, ADSS2, IL1RN, XPA, GPRC5A, ADAM8, NOD1,
NHERF1, ORAI1, KRT8, PDGFRA, HSH2D, KRT4, IL2, VIPR1, DNAI1, KIDINS220, CACNG7, MX1, CHIA, GSK3B, S100A2, HNF4A, XRCC1, POLI, ESCO2, FTL, TNFRSF1A, EDN2, CDAN1, SLC35D2, TOM1,
FABP5, CCHCR1, ARMC3, PFKFB1, RELA, SERPINA1, EREG, YY1, BMPR1A, CTCFL, MGMT, ISG20, SMAD4, RB1, KEAP1, CHI3L1, SMOX, ST14, KCNN4, KPNA4, COLEC11, CCR8, RNASE2, PLAGL2, P2RY2,
SERINC2, HSP90AA1, NPPA, GGT5, VCAN, CTSH, CHML, PTGDR2, LPAR4, ITGA2, H4C3, H4C2, H4C1, H4C6, H4C5, H4C4, H4C12, H4C11, H4C9, H4C8, SLC5A5, H4C15, H4C14, ACR, H4C13,
H4C16, JAK2, ST3GAL6, TENT5A, SERINC1, ARHGEF18, CD80, MS4A2, CLDN5, MIR190A, AKR1C1, ZEB1, CDC25A, IL20RA, DEFB1, CSN3, RETNLB, SERPINB3, TSPYL1, SCARB2, DEFB104B, MIF, PTGIS, XPC, G0S2,
DRC4, BPIFA1, ARSB, GPR162, SULT1A1, SMAD3, ADCY6, ST3GAL4, NOL3, ERRFI1, CKLF, INPP4A, HP, GLRX, CADPS, SCARB1, NPRL2, MECP2, GSS, CTSG, CP, MIR15B, DOCK6, SPP1, UPK3B,
AQP4, TMPRSS2, SLURP1, CDON, HPR, SERTAD3, CD36, CTTN, CALR, HOXA5, MAP3K2, PTGIR, ELF3, CHRM2, ACP3, TJP2, F8, UPK3A, TBL1XR1, DLGAP4, CCR2, APOL2, ALDH3A1, IKBKE, TLR6,
MIR10A, CDKN1C, GCNT3, CYP3A4, HYDIN, PANX1, JAK1, S100A6, CCR5, NGFR, YEATS4, TNFAIP2, COL7A1, CCNB1, SLC4A2, CLK3, MIR93, MAP3K1, ALDH3B1, TFF3, ATP5F1B, GALNT6, HSPE1, NOSIP, DEFB103A,
PALM3, MUC19, LMO7, SRGAP1, PRDX6, IFNLR1, WWTR1, TOB1, C3AR1, C2CD4B, EHF, SCN9A, P2RX7, CLCN4, MPHOSPH9, TFF1, PSMA5, DOCK11, NGLY1, ARPC5, SUMF2, LRRC26, CEBPD, KREMEN1, CAP1,
GABRP, KCNA5, MIR21, CYP2C18, SIGIRR, SCGB2A2, KPNA3, ELP2, PCSK4, GPX8, HS3ST2, PRDM5, RBPJ, ARPC2, IFRD1, TCF4, STIM1, SCGB1D2, FUCA2, PSMB6, MUC12, CEMIP, GSTK1, VPS4B, HES5,
TRIM33, CAPN5, RAB3IL1, IL18R1, DYRK2, PITPNB, STOM, GFER, RPLP1, SLC45A2, RAB3D, ADORA2B, AHSA1, F2RL3, MYL9, TAS2R38, PEBP4, GPX7, PLA2G4A, IRX4, DSG2, IL22, SAMHD1, PARD6B, FOXN4,
RPL4, CST1, GCNT2, CTF1, RIPK1, MYL6, SPRR1A, AXL, PTPRS, CLDN10, TUBA1C, REG3G, NINJ1, TAGLN, LYPLA1, XCL1, RAB27B, BRD2, LPCAT1, CLCN1, MIR26B, CLCN2, CTSE, LPIN2, ELF4,
CLCN6, SMPD3, EIF4E, EIF2B5, CD93, SH2B1, UQCRFS1, HACL2, IL13RA2, NOD2, FUCA1, DKK4, RND3, E2F4, HPS1, SOX17, MCM4, SLC39A8, MYO5A, TRPC1, ANXA10, TIMM13, ZNF699, ELF5, ZNF224,
NPSR1, GPR135, BRD4, ECE1, MBTPS1, CLCN5, CTNNB1, ILK, IGF2BP3, CEBPE, KCNJ4, CLIC2, CPVL, FOXF2, COX5A, ADGRE5, ABCB1, CCND3, UPF1, SFMBT2, HYAL1, PBRM1, BOC, LAYN, GPX2,
MX2, SMC3, IFNAR1, CKS2, LSM3, NFAT5, BSG, ADCY3, DIXDC1, TP63, HOXC9, ZMYND10, PON3, BTG2, SAMD14, FEN1, PPP1R3B, COPS5, PDIA3, NHERF2, TUBB1, KHSRP, SPAG16, MFSD2A, CEACAM5,
SNRNP70, LAMP1, NKX2-8, TYK2, RUVBL1, SLC10A6, MSMB, KIF7, HTR4, DAP3, PLA2G2D, PKN2, MID1, CLCN3, ROMO1, USP28, LIFR, ATG7, RFC2, PDGFC, MICA, CARD10, KIF15, JCHAIN, CHN1,
HDAC9, G6PC3, MYO5C, PDSS1, OAS1, RHBG, DDX39A, APAF1, ZCCHC7, ATP5MC1, WNT5B, NECTIN4, NUBPL, ANK2, RGS5, MSH2, IL25, BHLHE23, MPZL2, IRX1, PSMD4, DYRK1A, SULF1, KCNK1, KIF14,
TTK, DNAJC7, GBA2, HSPA2, MCRS1, RAP1GDS1, KCNMB1, SERPINB4, YJU2B, CYP2W1, PAICS, GABBR2, CHN2, GPR84, MCRIP2, BRAP, HS6ST2, FOXA3, MMP28, CLEC11A, NAPSA, PIP, KCNMA1, DSP, IL4R,
RPS23, CCL23, CHST6, NLRP7, CHRNA9, MS4A3, ST6GAL2, SLC6A6, SORT1, CHST4, LSM1, NUDC, OSMR, NAT2, TNFSF13B, NDUFS4, FUT3, RYK, RPLP2, IL17RB, GJA1, TIMP4, FRK, ACAP1, NAT1,
MAVS, WWP1, CR2, PRDM2, ARID1A, CDC25C, IGH, SAA2, ATF3, MAN1B1, AK6, DOCK8, CSF2RA, SARNP, SV2B, ITGB1, TNFSF4, KRT1, FLOT1, PRDM16, MUC16, FSCN3, PDE1C, PRDX1, HRH2,
C1QBP, BANF1, PDE4B, FSCN2, ING2, VEGFB, CLNK, IL3, ST3GAL3, PADI2, PTGFR, ADD1, MYBL2, ECT2, INVS, REEP5, MAPKAPK2, CD109, MMP15, IL2RA, TFAP2A, BAG1, FPR1, OGG1, FLCN,
ALPI, CYP24A1, IFITM1, NDUFS2, GJA4, ERP29, RBP1, SHE, IRX2-DT, YBX1, SLC26A8, IL12RB2, RGS4, TCF12, S100A12, GABRE, TNFSF13, SPMIP8, HES1, P2RX4, TJP3, F7, DDX19B, E2F1, RFC1,
ELAVL1, MRPL58, CYP4B1, ING3, AP1M2, HNRNPK, CASQ1, NUTM1, GALNT3, TPP1, ACVR1B, PCSK6, FRZB, ELOVL6, CASQ2, DRAM1, NR3C2, USH1C, PTGES2, FGF9, MRE11, AP2M1, FGR, PDGFA, SOCS1,
REL, PDCD4, SLC8A1, SPAM1, LAMB3, GADD45B, UNC13C, NRCAM, ENTPD2, SIX6, RACK1, IRAK1, PAX7, ASAP1, ATF4, PIDD1, MYOF, HGS, CTLA4, CDO1, COL17A1, NOTCH2, MARK2, PDE7A, SMCP,
PODXL, PTPA, JAK3, NFKB2, ANXA4, MMP16, MAGEA1, ERBB4, REV3L, TARS1, IGFBP6, HMGCR, IL23A, RPL14, SGK1, ADAM19, NTF3, SSR1, KCNJ2, FKBP1A, SPRY1, CLDN11, CLEC7A, KLKB1, KLK1,
RHCG, CTSB, MIR191, PADI4, HAS1, BRMS1, AICDA, BTD, ZNF44, CCL8, SPINT1, CCNB2, SEMA3A, PTPRD, BRMS1L, FZD6, PPP2CA, PTPN12, CPM, ZNHIT2, ADIPOR2, FSCN1, CNGA1, HPGDS, SFRP1,
SCN3A, CD5, MYLK3, IGBP1, FUBP1, PON1, COMMD1, POLL, TNFAIP3, KCNK6, RARRES1, TSC2, CCN4, S100A4, CCL4, VCP, DPP7, IL26, IRAK2, PTGES, TLN2, MAP2K1, CLSTN1, PTPN11, BRD3,
LUM, MAP2K3, TPT1, ROS1, MIR98, IL22RA1, ERCC2, SCRT1, NRP1, GLRX3, MT1X, NLRP12, BGN, FLI1, MIR197, HSPA8, PSG5, CAV3, CABYR, TPI1, EIF6, CEACAM6, SLC13A2, MCM8, AQP1,
SIRT6, SPRR2A, TRPA1, PRKD3, HDAC3, PARG, PON2, IGLV2-8, RTN4, HS6ST1, CKB, KIFC1, RAB12, SEMA4B, TNFSF12, EPRS1, MUCL1, EPOR, ANXA2, MAGEA3, ADIPOR1, SSX2IP, ATP2C1, PPM1B, FBL,
XRCC2, SAA1, CYP2C8, PAF1, RAC3, CDC42, ACP2, GRB2, ANK3, RAC1, MIR32, MCAM, DNAH9, RUNX3, PRSS3, STEAP3, AGK, TRIM22, LAMP3, STN1, CD200R1, PTPRG, KCNK5, BST1, XRCC6,
CACNA2D2, BET1, CST2, HHIP, LAPTM4B, DSG3, SPTBN4, HNRNPH1, CAMK2B, KIF2A, AKR1C2, SLC26A7, ITGA5, LEF1, TTR, MMP10, SELPLG, PDCD1LG2, PAK4, OSM, NME1-NME2, S1PR3, ACO2, GRN, LTA4H,
FBXO5, MKI67, AQP2, ORMDL3, ZFYVE9, S1PR2, JAG1, IRX3, PDE8A, NUCLEOLIN, ARPC3, CEACAM1
